# PKNOX1 (PBX/knotted 1 homeobox 1)

Organism: Homo sapiens
Source: ChEA3 tissue library, liver
Content: genes co-expressed with the factor in samples of this tissue

Co-expressed genes (300):
ARMC9, DNAJC18, KCTD10, VPS53, PEAK1, PLCB4, LRRC49, STPG1, TRNAU1AP, CPT1C, CERS5, ARHGEF2, ZMIZ1, BICD1, ARL10, PCBP3, ZNF439, SERPINH1, TSHZ3, NXPE3, ZNF549, RP11-382A20.3, GXYLT2, ZNF426, DNAAF9,
AGPAT4, DNMT3A, ZNF106, RP11-428G5.7, ZFP82, TTLL1, AP3B1, MILR1, DENND5A, TUBA1A, ZNF660, GMEB1, ZNF200, BNC2, SYT11, POPDC1, RUNX1, SCUBE3, ZNF43, NAV1, ATP8B2, EVC2, SLC25A12, BCAS4, DOCK7,
DDR2, TSPYL3, RNF24, PRKD1, ARMCX2, SOCS5, PARVA, SLC4A8, HMBOX1, TRIM13, RUFY2, DYM, NUDT11, CEP89, MAP1B, WDR41, SH3RF3, SLC7A14, LRRN4CL, ZNF738, EML6, ARHGEF10, ZNF430, TTC3, ORAI2,
TMEM44, LURAP1, GJC1, GDF11, MICAL2, SETD4, F2R, ZNF570, RFTN2, PRSS35, P3H1, IFT52, VENTXP4, POLR3D, TRIB2, RPGRIP1L, TNFRSF9, PRRT3, PCDHGA5, EIF4G3, TMOD2, SSH1, TCF12, SPRED3, GPR63,
RAB34, ATG7, TMEM87A, RP11-1166P10.1, SYNC, EID2B, HOXB5, GPX8, ZNF286A, HRH1, GAL3ST4, CC2D2A, GPATCH2L, CACNB4, KITLG, PRSS40A, MEAK7, ADNP, DZIP1, FMN1, PCDHGA11, ZNF681, SDK1, ANO4, ARMCX1,
FBXL2, TP53BP1, STK32B, XKR5, CDH13, SMG6, FGF5, WASF2, VIM, CCDC136, FMNL3, SGTB, EDIL3, NALF1, YLPM1, SMAD3, CYP27C1, CHN1, STX6, EPHB2, TENM4, WDR47, DPY19L3, ZNF555, ZNF827,
DRAM1, VPS35L, KLC1, PHIP, PCDHGA8, H2BW2, PHTF1, ZNF143, ARNT2, NDE1, SIX1, ZNF250, ZBED4, GPR173, DACT3, RP11-586D19.1, IFT172, ZNF677, MAP1A, RILPL1, ARHGAP22, XYLT1, TECPR2, CDC73, WLS,
ZNF431, LUZP1, CYBRD1, FHOD1, PACRGL, TMSB15B, LTBP1, ZNF71, PRDM4, PURG, RP11-449H3.3, ZNF627, MRAS, KBTBD2, PNMA8A, WTIP, PDGFRA, ZNF8, MTF1, HACE1, MEX3A, PRKD3, B3GALT1, DSEL, RP11-231P20.6,
PRND, ZEB1, SNX29, NOL4L, PLEKHA3, ITGA2, MBD5, STARD9, TSPAN10, TSPAN5, ARHGAP17, TMEM200A, FKBP14, MAMDC2, EYA3, EFEMP2, LPAR1, NVL, ALDH1L2, ARID5B, KIRREL1, LDOC1, KCTD5, ZFPM2, KMT2A,
MMP14, CHST12, JCAD, CCDC171, CORO2B, HOXB3, CHST6, COL8A1, EIF1, CNTNAP1, CACNB3, ZNF571, PNMA1, LINC02210, ARHGAP28, ADAMTS12, ZNF382, DENND2A, PDE6B, MYL10, AC063976.7, AFAP1, NDRG4, CEP41, RBMS1,
DIRAS1, SH3PXD2B, RP11-281O15.7, RASA1, SIX4, ANKRD36C, PIANP, MYCBPAP, ZNF35, DNAH10OS, ZNF81, COL6A1, HIF1AN, UBXN7, PHF20, MIER2, MSRB3, MLLT11, SLC9A5, MTA3, COL5A2, NACAD, GPSM1, TCEAL7, IFI16,
FOCAD, ELK3, SNTB2, CTHRC1, DNAJB5, MMP2, FAM227A, RNF41, COLEC12, PCDH17, ZNF280C, DCTN5, CCNI, ZMYM4, ZBTB8A, RADIL, CDH11, RALGAPB, AKT3, LAYN, ABR, FZD6, CPXM1, SGIP1, RP11-758N13.3
